Gene list: PMC3253802-pone.0029922.s001.pdf-25-ABL1 ABL1
Species: Homo sapiens
Database: Enrichr library Rummagene kinases
Study: PMC3253802
Set type: gene sets mined from supplementary tables of open-access papers
Resource: https://rummagene.com/

Genes (20):
- H2AC21 (H2A clustered histone 21)
- MXD1 (MAX dimerization protein 1)
- TUT7 (terminal uridylyl transferase 7)
- TMC8 (transmembrane channel like 8)
- RAC2 (Rac family small GTPase 2)
- CEBPB (CCAAT enhancer binding protein beta)
- FNDC3B (fibronectin type III domain containing 3B)
- SUSD3 (sushi domain containing 3)
- UCN2 (urocortin 2)
- CEBPA (CCAAT enhancer binding protein alpha)
- NOD2 (nucleotide binding oligomerization domain containing 2)
- KIF23 (kinesin family member 23)
- PLK1 (polo like kinase 1)
- ROPN1L (rhophilin associated tail protein 1 like)
- NCF4 (neutrophil cytosolic factor 4)
- PYGL (glycogen phosphorylase L)
- SLC30A1 (solute carrier family 30 member 1)
- CDA (cytidine deaminase)
- CEBPE (CCAAT enhancer binding protein epsilon)
- SYTL1 (synaptotagmin like 1)
